Maternal Phenylketonuria
Homo sapiens, Rat Genome Database disease ontology annotations

A condition occurring in untreated or partially treated females with PHENYLKETONURIA when they become pregnant. This may result in damages to the FETUS, including MICROCEPHALY; MENTAL RETARDATION; congenital heart disease; FETAL GROWTH RETARDATION; and CRANIOFACIAL ABNORMALITIES. (From Am J Med Genet 1997 Mar 3;69(1):89-95)

Identifier: DOID:9008397
Synonyms: Maternal Phenylalanine Hydroxylase Deficiency Disease; PKU, Maternal; Pregnancy in Phenylketonuria
Parent terms: is a Pregnancy Complications; is a phenylketonuria
Evidence codes: IAGP association of genotype and phenotype; ISO sequence orthology

Genes annotated directly (2):
- PAH (phenylalanine hydroxylase): IAGP PMID:14654659
- PSPH (phosphoserine phosphatase): ISO PMID:7201630
